Gene set: Oral_squamous_cell_carcinoma_cell
Species: Homo sapiens
Database: Enrichr library Jensen TISSUES
Set type: genes or proteins expressed in a tissue or cell type
Resource: http://tissues.jensenlab.org/

Genes (15):
- ALDH1A1 (aldehyde dehydrogenase 1 family member A1)
- CCND1 (cyclin D1)
- CDKN2A (cyclin dependent kinase inhibitor 2A)
- DNAJB7 (DnaJ heat shock protein family (Hsp40) member B7)
- FOXCUT (FOXC1 upstream transcript)
- HSA-MIR-380-5P
- LTO1 (LTO1 maturation factor of ABCE1)
- MAU2 (MAU2 sister chromatid cohesion factor)
- MIR4505 (microRNA 4505)
- N4BP2L1 (NEDD4 binding protein 2 like 1)
- PRTFDC1 (phosphoribosyl transferase domain containing 1)
- SENP5 (SUMO specific peptidase 5)
- STOX2 (storkhead box 2)
- TECR (trans-2,3-enoyl-CoA reductase)
- TMEM184B (transmembrane protein 184B)
